Organism: Danio rerio
Source: Alliance of Genome Resources disease annotations
Evidence codes: IC inferred by curator; IEA electronic annotation; TAS traceable author statement

Associated genes (1):
- slc16a2 (solute carrier family 16 member 2): implicated, TAS (biu4) PMID:25255244; IC (biu4) PMID:27664134; TAS PMID:24693966 | implicated via orthology, IEA based on SLC16A2 (Hsa), Slc16a2 (Mmu)

Disease: Allan-Herndon-Dudley syndrome
A syndrome that has material basis in mutation in the MCT8 gene on chromosome Xq13.
Identifier: DOID:0050631
Synonyms: AHDS; Allan-Herndon syndrome; MCT8 (SLC16A2)-specific thyroid hormone cell transporter deficiency; mental retardation and muscular atrophy; Monocarboxylate Transporter 8 (Mct8) Deficiency; Monocarboxylate transporter-8 deficiency
Parent terms: is a X-linked recessive disease; is a syndrome; is a muscular atrophy; is a Muscle Hypotonia; is a X-Linked Intellectual Developmental Disorders
